# sickle cell anemia

Organism: Danio rerio
Source: Alliance of Genome Resources disease annotations
Evidence codes: IEA electronic annotation

A sickle cell disease that is characterized by the replacement of both of the beta-globin subunits in hemoglobin with hemoglobin S, resulting in a low number of red blood cells, repeated infections, and periodic episodes of pain.

Associated genes (70):
- hbbe2 (hemoglobin beta embryonic-2): implicated via orthology, IEA based on HBE1 (Hsa)
- cfb (complement factor B): marker via orthology, IEA based on CFB (Hsa)
- gpx1a (glutathione peroxidase 1a): implicated via orthology, IEA based on GPX1 (Hsa)
- gch2 (GTP cyclohydrolase 2): implicated via orthology, IEA based on GCH1 (Hsa)
- tnfb (tumor necrosis factor b (TNF superfamily, member 2)): marker via orthology, IEA based on TNF (Hsa)
- apoba (apolipoprotein Ba): implicated via orthology, IEA based on APOB (Hsa)
- f2 (coagulation factor II, thrombin): marker via orthology, IEA based on F2 (Hsa)
- ba1l (ba1 globin, like): implicated via orthology, IEA based on HBE1 (Hsa)
- bcl11ab (BCL11 transcription factor A b): implicated via orthology, IEA based on BCL11A (Hsa)
- mthfr (methylenetetrahydrofolate reductase (NAD(P)H)): implicated via orthology, IEA based on MTHFR (Hsa)
- slc4a1a (solute carrier family 4 member 1a (Diego blood group)): implicated via orthology, IEA based on SLC4A1 (Hsa)
- c3a.4 (complement C3a, tandem duplicate 4): implicated via orthology, IEA based on C3 (Hsa)
- hbba2 (hemoglobin, beta adult 2): implicated via orthology, IEA based on HBG2 (Hsa); IEA based on HBE1 (Hsa)
- c3a.6 (complement C3a, tandem duplicate 6): implicated via orthology, IEA based on C3 (Hsa)
- cfbl (complement factor b, like): marker via orthology, IEA based on CFB (Hsa)
- hmbsa (hydroxymethylbilane synthase a): implicated via orthology, IEA based on HMBS (Hsa)
- hbl2 (hexose-binding lectin 2): implicated via orthology, IEA based on MBL2 (Hsa)
- hbl1 (hexose-binding lectin 1): implicated via orthology, IEA based on MBL2 (Hsa)
- apobb.1 (apolipoprotein Bb, tandem duplicate 1): implicated via orthology, IEA based on APOB (Hsa)
- si:zfos-411a11.2 (si:zfos-411a11.2): implicated via orthology, IEA based on CYP2C19 (Hsa)
- hmox1a (heme oxygenase 1a): marker via orthology, IEA based on HMOX1 (Hsa) | implicated via orthology, IEA based on Hmox1 (Rno)
- hbbe3 (hemoglobin beta embryonic-3): implicated via orthology, IEA based on HBE1 (Hsa)
- pgfa (placental growth factor a): marker via orthology, IEA based on PGF (Hsa)
- f3a (coagulation factor III, tissue factor a): marker via orthology, IEA based on F3 (Hsa)
- cd40lg (CD40 ligand): marker via orthology, IEA based on CD40LG (Hsa)
- gstt1a (glutathione S-transferase theta 1a): implicated via orthology, IEA based on GSTT1 (Hsa)
- mhc2dbb (major histocompatibility complex class II DBB gene): implicated via orthology, IEA based on HLA-DQB1 (Hsa)
- c3b.1 (complement C3b, tandem duplicate 1): implicated via orthology, IEA based on C3 (Hsa)
- mhc2dgb (major histocompatibility complex class II DGB gene): implicated via orthology, IEA based on HLA-DQB1 (Hsa)
- hbba1.2 (hemoglobin, beta adult 1.2): marker via orthology, IEA based on HBA2 (Hsa)
- f3b (coagulation factor III, tissue factor b): marker via orthology, IEA based on F3 (Hsa)
- hbbe1.2 (hemoglobin beta embryonic-1.2): implicated via orthology, IEA based on HBE1 (Hsa)
- mhc2dab (major histocompatibility complex class II DAB gene): implicated via orthology, IEA based on HLA-DQB1 (Hsa)
- mhc2dcb (major histocompatibility complex class II DCB gene): implicated via orthology, IEA based on HLA-DQB1 (Hsa)
- mhc2d8.45b1 (major histocompatibility complex class II d8.45b1): implicated via orthology, IEA based on HLA-DQB1 (Hsa)
- slc4a1b (solute carrier family 4 member 1b (Diego blood group)): implicated via orthology, IEA based on SLC4A1 (Hsa)
- hbae4 (hemoglobin alpha embryonic-4): marker via orthology, IEA based on HBA2 (Hsa)
- c3a.3 (complement C3a, tandem duplicate 3): implicated via orthology, IEA based on C3 (Hsa)
- pecam1b (platelet and endothelial cell adhesion molecule 1b): marker via orthology, IEA based on PECAM1 (Hsa)
- cyp2y3 (cytochrome P450, family 2, subfamily Y, polypeptide 3): implicated via orthology, IEA based on CYP2C19 (Hsa)
- c3a.2 (complement C3a, tandem duplicate 2): implicated via orthology, IEA based on C3 (Hsa)
- hbaa2 (hemoglobin, alpha adult 2): marker via orthology, IEA based on HBA2 (Hsa)
- gstm.2 (glutathione S-transferase mu tandem duplicate 2): implicated via orthology, IEA based on GSTM1 (Hsa)
- hbbe1.3 (hemoglobin, beta embryonic 1.3): implicated via orthology, IEA based on HBE1 (Hsa)
- bcl11aa (BCL11 transcription factor A a): implicated via orthology, IEA based on BCL11A (Hsa)
- tgfb1b (transforming growth factor, beta 1b): marker via orthology, IEA based on TGFB1 (Hsa)
- nppb (natriuretic peptide B): marker via orthology, IEA based on NPPB (Hsa)
- apobb.2 (apolipoprotein Bb, tandem duplicate 2): implicated via orthology, IEA based on APOB (Hsa)
- hmox1b (heme oxygenase 1b): marker via orthology, IEA based on HMOX1 (Hsa)
- hbaa1 (hemoglobin, alpha adult 1): marker via orthology, IEA based on HBA2 (Hsa)
- gch1 (GTP cyclohydrolase 1): implicated via orthology, IEA based on GCH1 (Hsa)
- tgfb1a (transforming growth factor, beta 1a): marker via orthology, IEA based on TGFB1 (Hsa)
- hk1 (hexokinase 1): marker via orthology, IEA based on HK1 (Hsa)
- hbba1 (hemoglobin, beta adult 1): implicated via orthology, IEA based on HBE1 (Hsa)
- gpx1b (glutathione peroxidase 1b): implicated via orthology, IEA based on GPX1 (Hsa)
- c3a.1 (complement C3a, tandem duplicate 1): implicated via orthology, IEA based on C3 (Hsa)
- mbl2 (mannose binding lectin 2): implicated via orthology, IEA based on MBL2 (Hsa)
- cd36 (CD36 molecule (CD36 blood group)): marker via orthology, IEA based on CD36 (Hsa)
- hbbe1.1 (hemoglobin beta embryonic-1.1): implicated via orthology, IEA based on HBE1 (Hsa)
- gstt1b (glutathione S-transferase theta 1b): implicated via orthology, IEA based on GSTT1 (Hsa)
- tnfa (tumor necrosis factor a (TNF superfamily, member 2)): marker via orthology, IEA based on TNF (Hsa)
- pon1 (paraoxonase 1): marker via orthology, IEA based on PON1 (Hsa)
- pgfb (placental growth factor b): marker via orthology, IEA based on PGF (Hsa)
- pecam1a (platelet and endothelial cell adhesion molecule 1a): marker via orthology, IEA based on PECAM1 (Hsa)
- hmbsb (hydroxymethylbilane synthase, b): implicated via orthology, IEA based on HMBS (Hsa)
- hbl4 (hexose-binding lectin 4): implicated via orthology, IEA based on MBL2 (Hsa)
- c3b.2 (complement C3b, tandem duplicate 2): implicated via orthology, IEA based on C3 (Hsa)
- bfb (complement component bfb): marker via orthology, IEA based on CFB (Hsa)
- gstm.1 (glutathione S-transferase mu, tandem duplicate 1): implicated via orthology, IEA based on GSTM1 (Hsa)
- alad (aminolevulinate dehydratase): implicated via orthology, IEA based on ALAD (Hsa)

Further genes annotated to more specific terms (3):
vegfab, cttn, vegfaa

Identifier: DOID:10923
Synonyms: drepanocytosis; HbS disease; HbSS disease; Hb-SS disease without crisis; hemoglobin S disease; hemoglobin S diseases
Parent terms: is a autosomal recessive disease; is a sickle cell disease
Child terms with annotated genes: acute chest syndrome (10)
